speg
Homo sapiens, Harmonizome dataset GeneRIF Biological Term Annotations

SPEG complex locus. This gene encodes a protein with similarity to members of the myosin light chain kinase family. This protein family is required for myocyte cytoskeletal development. Studies in mouse have determined that a lack of this protein affected myocardial development. Multiple alternatively spliced transcript variants have been reported for this gene, but the full-length nature of only two variants that encode different protein isoforms has been defined. [provided by RefSeq, Mar 2010] (NCBI Entrez Gene Database, 10290)

Set type: biological term
Association: gene-biological term associations from literature-supported statements describing functions of genes
Measurement: association by literature curation

Genes (3):
MTM1 OBSL1 SPEG
